Organism: Danio rerio
Source: FishEnrichr library Phenotype GeneRIF Predicted zscore
Set type: genes predicted for the term from their co-expression with genes already linked to it

Genes (90):
vsx1, hmcn2, slc24a5, hes1, zeb2a, cct2, dusp6, myo1b, sp9, jag1b, pdgfra, gdf6a, naca, itga8, creb3l2, fbn3, slc45a2, pmela, fzd2, sox9a, twist3, lum, gbx2, cav1, and1,
cfl1l, col4a5, gja4, gsk3ba, and2, sox5, itga6b, irx4a, pcdh18b, anxa3a, col4a6, ism1, vap, rab11a, itgav, ntn2, mmp14a, ajuba, col12a1b, kita, fgfr2, itgb3a, itgb1a, plin6, ewsr1a,
opn5, gpc4, znf503, akt2, ephb4b, mmp11a, isl2a, myo5b, adgrg6, rpl5a, notch3, yap1, sparc, cdon, tfap2a, jupa, pax7b, col1a1b, col18a1a, sox10, wnt5b, net1, klf6a, nr2f1a, bace2,
atp6v0ca, boc, cavin1b, six3b, mmp14b, tp63, cdh2, grhl1, tfap2c, cd2ap, dlx3b, gli2a, ackr3b, enc3, col1a1a

Gene list: developmental pigmentation
